Organism: Homo sapiens
Source: Harmonizome dataset Pathway Commons Protein-Protein Interactions
Set type: interacting protein
Association: protein-protein associations from low-throughput or high-throughput protein-protein interaction data
Measurement: association by data aggregation

Genes (12):
CD151, CD40LG, CD81, OTUB1, TP53, UBE2D1, UBE2E1, UBE2H, UBE2I, UBE2N, UBE2T, USP8

Set: RNF128
ring finger protein 128, E3 ubiquitin protein ligase. The protein encoded by this gene is a type I transmembrane protein that localizes to the endocytic pathway. This protein contains a RING zinc-finger motif and has been shown to possess E3 ubiquitin ligase activity. Expression of this gene in retrovirally transduced T cell hybridoma significantly inhibits activation-induced IL2 and IL4 cytokine production. Induced expression of this gene was observed in anergic CD4(+) T cells, which suggested a role in the induction of anergic phenotype. Alternatively spliced transcript variants encoding distinct isoforms have been reported. [provided by RefSeq, Jul 2008] (NCBI Entrez Gene Database, 79589)
Link: http://www.ncbi.nlm.nih.gov/gene/79589
